Organism: Homo sapiens
Source: GenCC gene-disease validity submissions

Genes (2):
- CDKL5 (cyclin dependent kinase like 5): limited (x-linked, Ambry Genetics)
- OTUD4 (OTU deubiquitinase 4): limited (autosomal dominant, PMGRC)

Disease: precocious puberty
Identifier: MONDO:0000088
